Organism: Homo sapiens
Source: miEAA, miRPathDB GO Cellular component mature

microRNAs (17):
hsa-miR-1207-5p hsa-miR-125b-5p hsa-miR-133a-3p hsa-miR-133b hsa-miR-144-3p hsa-miR-148a-3p hsa-miR-148b-5p hsa-miR-181a-5p hsa-miR-214-3p hsa-miR-34a-5p hsa-miR-361-3p hsa-miR-4308 hsa-miR-449b-3p hsa-miR-4763-3p hsa-miR-6508-5p hsa-miR-8067 hsa-miR-92b-3p

microRNA set: Bcl-2 family protein complex
